Gene set: GOBP_POLYAMINE_TRANSPORT
Species: Mus musculus
Database: MSigDB 2026.2.Mm, GO biological process
Description: polyamine transport
Exact source: GO:0015846

Members (18):
Oaz2 Pou2f2 Slc45a4 Slc18b1 Oaz1 Slc22a1 Atp13a5 Slc22a2 Slc47a2 Azin2 Slc47a1 Atp13a2 Atp13a3 Azin1 Slc22a16 Atp13a4 Slc22a3 Oaz3
